# regulation of cell cycle process

Organism: Sus scrofa
Source: Gene Ontology annotations
Aspect: biological process
Further genes annotated only to more specific terms: 433
Evidence codes: IBA biological aspect of ancestor; IEA electronic annotation; ISS sequence or structural similarity

Any process that modulates a cellular process that is involved in the progression of biochemical and morphological phases and events that occur in a cell during successive cell replication or nuclear replication events.

Genes annotated directly (4):
- INSM2 (INSM transcriptional repressor 2): involved in, IBA
- SOX9 (SRY-box transcription factor 9): involved in, IEA; ISS
- USP44 (ubiquitin specific peptidase 44): involved in, IBA
- INSM1 (INSM transcriptional repressor 1): involved in, IBA

Genes annotated directly: involved in, IEA (13):
FBXW5, WAPL, DCUN1D3, SFRP1, HMGA2, SND1, RPRD1B, USP51, ATRX, E4F1, MYC, AURKC, BIN1

Identifier: GO:0010564
Parent terms: is a regulation of cell cycle
Regulates: regulates cell cycle process
Child terms with annotated genes: regulation of sister chromatid cohesion (14); regulation of mitotic nuclear division (78); regulation of reciprocal meiotic recombination (2); negative regulation of cell cycle process (178); regulation of centriole-centriole cohesion (3); regulation of cytokinesis (61); regulation of DNA endoreduplication (3); regulation of spindle elongation (1); regulation of cytokinetic process (7); regulation of nuclear cell cycle DNA replication (10); regulation of meiotic nuclear division (16); regulation of mitotic centrosome separation (7); regulation of centrosome cycle (37); regulation of chromosome segregation (80); regulation of attachment of spindle microtubules to kinetochore (11); regulation of G0 to G1 transition (4); positive regulation of cell cycle process (156); regulation of spindle organization (32); regulation of cell cycle phase transition (252); regulation of mitotic chromosome condensation (2); regulation of meiotic cell cycle process involved in oocyte maturation (11); regulation of centriole elongation (9); regulation of mitotic nuclear envelope disassembly (1)
